Cell type: Epen_74, allen brain
Species: Homo sapiens
Database: Human Reference Atlas ASCT+B tables
Located in: brain
Organ: allen brain
References: Siletti, Kimberly et al. 2022. "Transcriptomic diversity of cell types across the adult human brain." bioRxiv. https://doi.org/10.1101/2022.10.12.511898; https://doi.org/10.1101/2022.10.12.511898

Gene markers (2):
- TTR (transthyretin)
- DTHD1 (death domain containing 1)
